hand-foot-genital syndrome
Homo sapiens, Rat Genome Database disease ontology annotations

A syndrome characterized by distal limb defects (short thumbs and first toes, clinodactyly of the fifth fingers, delayed ossification of the wrist and ankle bones), urogenital defects and that has material basis in heterozygous mutation in the HOXA13 gene on chromosome 7p15.

Identifier: DOID:0060739
Synonyms: hand-foot-uterus syndrome; HFG; HFGS; HFG syndrome; HFU; HFU syndrome
Parent terms: is a autosomal dominant disease; is a syndrome; is a Congenital Foot Deformities; is a Urogenital Abnormalities; is a Congenital Hand Deformities; is a Multiple Abnormalities
Evidence codes: EXP inferred from experiment; IAGP association of genotype and phenotype; ISS sequence or structural similarity

Genes annotated directly (1):
- HOXA13 (homeobox A13): EXP from CTD PMID:24239177; IAGP from ClinVar; IAGP from OMIM; 4 more
